Organism: Homo sapiens
Source: Harmonizome dataset PFOCR Pathway Figure Associations 2023
Set type: pathway

Genes (45):
GAST PPIA BMP4 JUN ELK1 PLCB1 NEFL EGR1 NEFH RNPC3 BCR STAT3 AGTR1 ERBB2 PRL CSF3 EGF MYC TP53 FCAR LDHA MCL1 RHOA NF1 IL4
FAS SP1 ETS2 AKT1 SRC MYOD1 NEFM TTN EGFR AGT CSF1 FOXO1 E2F1 TGFB1 TNF CREB1 NDUFV2 CEBPA BCL2 LEP

Gene list: PMC2854141__F9
Uncovering Molecular Biomarkers That Correlate Cognitive Decline with the Changes of Hippocampus' Gene Expression Profiles in Alzheimer's Disease (Pathway Figure Optical Character Recognition, )
Study: PMC2854141
Link: https://pfocr.wikipathways.org/figures/PMC2854141__F9.html
